Curated Gene Ontology annotations of one organism
Evidence codes: IDA direct assay

regulation of DNA-templated transcription (biological process, GO:0006355)
- whiBTM4 (Probable transcriptional regulator WhiBTM4): involved in, IDA PMID:20545868

Organism: Mycobacterium phage TM4
